Organism: Mus musculus
Source: Enrichr library MGI Mammalian Phenotype 2017
Set type: genes associated with a phenotype

Genes (20):
a, Airn, Axin1, Dio3, Dlk1, Gnas, Gnasas1, Igf2, Igf2r, Magel2, Meg3, Mest, Ndn, Peg10, Peg3, Plagl1, Rasgrf1, Sgce, Snord116, Snrpn

Set: MP:0003122 maternal imprinting
